# WASF1

Organism: Homo sapiens
Source: miEAA, NPInter mature

microRNAs (151):
hsa-miR-629-3p hsa-miR-140-3p hsa-miR-551b-3p hsa-miR-2116-3p hsa-miR-1305 hsa-miR-2115-3p hsa-miR-548n hsa-miR-429 hsa-miR-548g-3p hsa-miR-607 hsa-miR-3148 hsa-miR-380-3p hsa-miR-33b-3p hsa-miR-626 hsa-miR-498-5p hsa-miR-20b-3p hsa-miR-582-3p hsa-miR-27b-3p hsa-miR-302a-3p hsa-miR-19b-2-5p hsa-miR-195-3p hsa-miR-876-3p hsa-miR-641 hsa-miR-940 hsa-miR-340-3p
hsa-miR-610 hsa-miR-141-3p hsa-miR-4275 hsa-miR-526b-3p hsa-miR-181d-5p hsa-miR-106b-3p hsa-miR-34a-3p hsa-miR-516b-3p hsa-miR-873-5p hsa-miR-29b-2-5p hsa-miR-374a-3p hsa-miR-27a-3p hsa-miR-32-3p hsa-miR-2054 hsa-miR-302c-3p hsa-miR-4303 hsa-miR-519d-3p hsa-miR-183-3p hsa-miR-590-3p hsa-miR-26a-2-3p hsa-miR-616-3p hsa-miR-574-3p hsa-miR-4282 hsa-miR-767-3p hsa-miR-449c-3p
hsa-miR-548c-3p hsa-miR-10a-3p hsa-miR-203a-3p hsa-miR-383-5p hsa-miR-132-3p hsa-miR-548e-3p hsa-miR-4262 hsa-miR-4328 hsa-miR-4280 hsa-miR-524-3p hsa-miR-548a-3p hsa-miR-16-2-3p hsa-miR-421 hsa-miR-145-3p hsa-miR-513b-5p hsa-miR-3143 hsa-miR-520f-3p hsa-miR-548b-3p hsa-miR-4310 hsa-miR-586 hsa-miR-520d-3p hsa-miR-223-3p hsa-miR-33a-3p hsa-miR-151a-3p hsa-miR-935
hsa-miR-568 hsa-miR-520g-3p hsa-miR-451a hsa-miR-1324 hsa-miR-142-3p hsa-miR-101-3p hsa-miR-338-3p hsa-miR-3123 hsa-miR-181c-3p hsa-miR-3074-3p hsa-miR-506-3p hsa-miR-548i hsa-miR-520h hsa-miR-181a-3p hsa-miR-4311 hsa-miR-3065-3p hsa-miR-148b-3p hsa-miR-373-3p hsa-miR-889-3p hsa-miR-144-3p hsa-miR-548j-5p hsa-miR-122-3p hsa-miR-655-3p hsa-miR-559 hsa-miR-379-3p
hsa-miR-361-3p hsa-miR-570-3p hsa-miR-1252-5p hsa-miR-194-5p hsa-miR-299-3p hsa-miR-548f-3p hsa-miR-302d-3p hsa-miR-31-3p hsa-miR-181b-5p hsa-miR-4272 hsa-miR-943 hsa-miR-548l hsa-miR-22-3p hsa-miR-548h-5p hsa-miR-548a-5p hsa-miR-410-3p hsa-miR-212-3p hsa-miR-452-3p hsa-miR-630 hsa-miR-302b-3p hsa-miR-543 hsa-miR-1297 hsa-miR-124-3p hsa-miR-548k hsa-miR-20a-3p
hsa-miR-548d-3p hsa-miR-106a-3p hsa-miR-516a-3p hsa-miR-29c-3p hsa-miR-411-3p hsa-miR-548p hsa-miR-466 hsa-miR-9-3p hsa-miR-29a-3p hsa-miR-802 hsa-miR-19a-3p hsa-miR-26a-1-3p hsa-miR-15b-3p hsa-miR-19b-1-5p hsa-miR-3145-3p hsa-miR-1208 hsa-miR-3163 hsa-miR-200b-3p hsa-miR-93-3p hsa-miR-2052 hsa-miR-548w hsa-miR-200c-3p hsa-miR-17-3p hsa-miR-624-3p hsa-miR-1179
hsa-miR-548x-3p
